Organism: Xenopus tropicalis
Source: Gene Ontology annotations
Aspect: molecular function
Evidence codes: ISS sequence or structural similarity

Genes annotated directly (1):
- psmc5 (proteasome 26S subunit, ATPase 5): enables, ISS

Further genes annotated to more specific terms (11):
- gtf2f1
- taf12 (TATA-box binding protein associated factor 12)
- taf1 (TATA-box binding protein associated factor 1)
- gtf2e2
- btaf1 (B-TFIID TATA-box binding protein associated factor 1)
- brf1
- gtf2b
- dr1 (down-regulator of transcription 1)
- gtf2a2
- brf2
- bdp1

GO term: general transcription initiation factor binding
Binding to a general transcription initiation factor, a protein that contributes to transcription start site selection and transcription initiation.
Identifier: GO:0140296
Parent terms: is a transcription factor binding
Child terms with annotated genes: RNA polymerase III general transcription initiation factor binding (1); RNA polymerase II general transcription initiation factor binding (2); TBP-class protein binding (8)
